gastrointestinal stromal tumor
Homo sapiens, Rat Genome Database disease ontology annotations

All tumors in the GASTROINTESTINAL TRACT arising from mesenchymal cells (MESODERM) except those of smooth muscle cells (LEIOMYOMA) or Schwann cells (SCHWANNOMA).

Identifier: DOID:9253
Synonyms: GANT; gastrointestinal stromal neoplasm; gastrointestinal stromal neoplasms; Gastrointestinal Stromal Sarcoma; gastrointestinal stromal tumors; gastrointestinal stromal tumour
Parent terms: is a gastrointestinal system cancer; is a Connective Tissue Neoplasms; is a Gastrointestinal Neoplasms
Child terms with annotated genes: Carney-Stratakis syndrome (7)
Evidence codes: EXP inferred from experiment; HEP high-throughput expression pattern; IAGP association of genotype and phenotype; IEP expression pattern; IGI genetic interaction; IMP mutant phenotype; ISS sequence or structural similarity

Genes annotated directly (74):
- APC (APC regulator of Wnt signaling pathway): IAGP from ClinVar PMID:25741868
- ATM (ATM serine/threonine kinase): IAGP from ClinVar PMID:11606401
- B9D1 (B9 domain containing 1): EXP from CTD PMID:27793025
- BAG6 (BAG cochaperone 6): disease progression, IEP PMID:28197361
- BOC (BOC cell adhesion associated, oncogene regulated): EXP from CTD PMID:27793025
- BRAF (B-Raf proto-oncogene, serine/threonine kinase): IAGP from ClinVar PMID:12068308; ISS from MouseDO
- C2CD3 (C2 domain containing 3 centriole elongation regulator): EXP from CTD PMID:27793025
- CC2D2A (coiled-coil and C2 domain containing 2A): EXP from CTD PMID:27793025
- CD3E (CD3 epsilon subunit of T-cell receptor complex): EXP from CTD PMID:27793025
- CDON (cell adhesion associated, oncogene regulated): EXP from CTD PMID:27793025
- CSF1R (colony stimulating factor 1 receptor): IGI PMID:21171987
- CTNNA1 (catenin alpha 1): EXP from CTD PMID:27793025
- DISP1 (dispatched RND transporter family member 1): EXP from CTD PMID:27793025
- DMD (dystrophin): EXP from CTD PMID:24793134
- DYRK2 (dual specificity tyrosine phosphorylation regulated kinase 2): EXP from CTD PMID:27793025
- ELP4 (elongator acetyltransferase complex subunit 4): EXP from CTD PMID:27793025
- ENTREP3 (endosomal transmembrane epsin interactor 3): IAGP from ClinVar PMID:28492532
- FBXO28 (F-box protein 28): IAGP from ClinVar PMID:28492532
- FLT3 (fms related receptor tyrosine kinase 3): HEP PMID:21171987
- FOXF1 (forkhead box F1): EXP from CTD PMID:27793025
- GLI1 (GLI family zinc finger 1): EXP from CTD PMID:27793025
- GLI2 (GLI family zinc finger 2): EXP from CTD PMID:27793025
- GLI3 (GLI family zinc finger 3): EXP from CTD PMID:27793025
- GLIS2 (GLIS family zinc finger 2): EXP from CTD PMID:27793025
- GPR161 (G protein-coupled receptor 161): IAGP from ClinVar PMID:28492532
- HHAT (hedgehog acyltransferase): EXP from CTD PMID:27793025
- HHIP (hedgehog interacting protein): EXP from CTD PMID:27793025
- HIPK1 (homeodomain interacting protein kinase 1): EXP from CTD PMID:27793025
- HIPK2 (homeodomain interacting protein kinase 2): EXP from CTD PMID:27793025
- IFT172 (intraflagellar transport 172): EXP from CTD PMID:27793025
- IFT52 (intraflagellar transport 52): EXP from CTD PMID:27793025
- IFT88 (intraflagellar transport 88): EXP from CTD PMID:27793025
- IGFN1 (immunoglobulin like and fibronectin type III domain containing 1): IAGP from ClinVar PMID:28492532
- IHH (Indian hedgehog signaling molecule): EXP from CTD PMID:27793025
- KIF3A (kinesin family member 3A): EXP from CTD PMID:27793025
- KIT (KIT proto-oncogene, receptor tyrosine kinase): EXP from CTD PMID:16740725; IAGP from ClinVar; IAGP from OMIM; 53 more | disease progression, IAGP PMID:30983504
- LOC129929542: IAGP from ClinVar PMID:17376234; IAGP from ClinVar PMID:25741868
- MIR221 (microRNA 221): IGI PMID:21132270
- MIR222 (microRNA 222): IGI PMID:21132270 | disease progression, IAGP PMID:30983504
- MTHFR (methylenetetrahydrofolate reductase): IAGP from ClinVar PMID:10677336; IAGP from ClinVar PMID:11418485
- MTR (5-methyltetrahydrofolate-homocysteine methyltransferase): IAGP from ClinVar PMID:10323741
- MTRR (5-methyltetrahydrofolate-homocysteine methyltransferase reductase): IAGP from ClinVar PMID:25227144
- NDST1 (N-deacetylase and N-sulfotransferase 1): EXP from CTD PMID:27793025
- NF1 (neurofibromin 1): IAGP from ClinVar PMID:25741868
- NF2 (NF2, moesin-ezrin-radixin like (MERLIN) tumor suppressor): IAGP PMID:11123422
- NME7 (NME/NM23 family member 7): EXP from CTD PMID:27793025
- NPC1 (NPC intracellular cholesterol transporter 1): EXP from CTD PMID:27793025
- PARP1 (poly(ADP-ribose) polymerase 1): IAGP from ClinVar PMID:28492532
- PDGFRA (platelet derived growth factor receptor alpha): EXP from CTD PMID:20028860; IAGP from ClinVar; IAGP from ClinVar PMID:12522257; 19 more
- PTCH1 (patched 1): EXP from CTD PMID:27793025
- PTCH2 (patched 2): EXP from CTD PMID:27793025
- RAB23 (RAB23, member RAS oncogene family): EXP from CTD PMID:27793025
- RB1 (RB transcriptional corepressor 1): EXP from CTD PMID:27793025
- RPL24 (ribosomal protein L24): EXP from CTD PMID:27793025
- SALL3 (spalt like transcription factor 3): EXP from CTD PMID:27793025
- SDHA (succinate dehydrogenase complex flavoprotein subunit A): IAGP from ClinVar; IAGP from ClinVar PMID:10976639; IAGP from ClinVar PMID:16371358; 7 more
- SDHB (succinate dehydrogenase complex iron sulfur subunit B): EXP from CTD; IAGP from ClinVar; IAGP from OMIM; 61 more
- SDHC (succinate dehydrogenase complex subunit C): EXP from CTD; IAGP from OMIM; IAGP from ClinVar PMID:11062460; 25 more
- SELP (selectin P): IAGP from ClinVar PMID:28492532
- SETD2 (SET domain containing 2, histone lysine methyltransferase): exacerbates, IAGP PMID:26338826
- SHH (sonic hedgehog signaling molecule): disease progression, IEP PMID:17007023
- SHMT1 (serine hydroxymethyltransferase 1): IAGP from ClinVar PMID:25227144
- SLCO1B3 (solute carrier organic anion transporter family member 1B3): treatment, IAGP PMID:29054076
- SMO (smoothened, frizzled class receptor): EXP from CTD PMID:27793025
- STIM1 (stromal interaction molecule 1): ameliorates, IMP PMID:29957833
- STK36 (serine/threonine kinase 36): EXP from CTD PMID:27793025
- SUFU (SUFU negative regulator of hedgehog signaling): EXP from CTD PMID:27793025
- TERT (telomerase reverse transcriptase): susceptibility, IAGP PMID:26372813
- TGFBR2 (transforming growth factor beta receptor 2): EXP from CTD PMID:27793025
- TMEM17 (transmembrane protein 17): EXP from CTD PMID:27793025
- TMEM231 (transmembrane protein 231): EXP from CTD PMID:27793025
- TSTD1 (thiosulfate sulfurtransferase like domain containing 1): IAGP from ClinVar PMID:28492532
- TULP3 (TUB like protein 3): EXP from CTD PMID:27793025
- ZBTB11 (zinc finger and BTB domain containing 11): EXP from CTD PMID:27793025

Further genes annotated to more specific terms (5):
C11orf52 SDHD MIR34B MIR34C LOC126861339
